# ADRBK2

Organism: Homo sapiens
Source: Harmonizome dataset KEA Substrates of Kinases
Set type: kinase
Association: substrate-kinase associations from low-throughput or high-throughput phosphoproteomics data
Measurement: association by data aggregation

adrenergic, beta, receptor kinase 2. The beta-adrenergic receptor kinase specifically phosphorylates the agonist-occupied form of the beta-adrenergic and related G protein-coupled receptors. Overall, the beta adrenergic receptor kinase 2 has 85% amino acid similarity with beta adrenergic receptor kinase 1, with the protein kinase catalytic domain having 95% similarity. These data suggest the existence of a family of receptor kinases which may serve broadly to regulate receptor function. [provided by RefSeq, Jul 2008] (NCBI Entrez Gene Database, 157)

Genes (6):
SSTR2, OPRK1, CCR5, BDKRB2, TBXA2R, OPRM1

Link: http://www.ncbi.nlm.nih.gov/gene/157
